itga9
Homo sapiens, Harmonizome dataset GeneRIF Biological Term Annotations

integrin, alpha 9. This gene encodes an alpha integrin. Integrins are heterodimeric integral membrane glycoproteins composed of an alpha chain and a beta chain that mediate cell-cell and cell-matrix adhesion. The protein encoded by this gene, when bound to the beta 1 chain, forms an integrin that is a receptor for VCAM1, cytotactin and osteopontin. Expression of this gene has been found to be upregulated in small cell lung cancers. [provided by RefSeq, Jul 2008] (NCBI Entrez Gene Database, 3680)

Set type: biological term
Association: gene-biological term associations from literature-supported statements describing functions of genes
Measurement: association by literature curation

Genes (7):
- CTDSPL (CTD small phosphatase like)
- HYAL1 (hyaluronidase 1)
- HYAL2 (hyaluronidase 2)
- ITGA9 (integrin subunit alpha 9)
- MLH1 (mutL homolog 1)
- NPRL2 (NPR2 like, GATOR1 complex subunit)
- RASSF1 (Ras association domain family member 1)
